Organism: Gallus gallus
Source: Gene Ontology annotations
Aspect: cellular component
Evidence codes: IBA biological aspect of ancestor; IEA electronic annotation

Genes annotated directly (2):
- DR1 (down-regulator of transcription 1): part of, IEA; IBA
- LOC107050177 (uncharacterized LOC107050177): part of, IBA

GO term: negative cofactor 2 complex
A heterodimeric protein complex that can stably associate with TATA-binding protein on promoters, thereby preventing the assembly of transcription factors TFIIA and TFIIB and leading to repression of RNA polymerase II transcription. The two subunits, NC2alpha (Drap1) and NC2beta (Dr1), dimerize through histone fold domains of the H2A/H2B type present in the amino termini.
Identifier: GO:0017054
Parent terms: is a RNA polymerase II transcription repressor complex
